Organism: Homo sapiens
Source: Harmonizome dataset HMDB Metabolites of Enzymes
Set type: metabolite
Association: protein-metabolite associations by manual literature curation
Measurement: association by literature curation

Genes (34):
- APOA1 (apolipoprotein A1)
- APOA4 (apolipoprotein A4)
- APOA5 (apolipoprotein A5)
- APOB (apolipoprotein B)
- APOC3 (apolipoprotein C3)
- APOE (apolipoprotein E)
- CD36 (CD36 molecule (CD36 blood group))
- CEL (carboxyl ester lipase)
- CES1 (carboxylesterase 1)
- CETP (cholesteryl ester transfer protein)
- CPT1A (carnitine palmitoyltransferase 1A)
- CPT1B (carnitine palmitoyltransferase 1B)
- CPT2 (carnitine palmitoyltransferase 2)
- DGAT1 (diacylglycerol O-acyltransferase 1)
- DGAT2 (diacylglycerol O-acyltransferase 2)
- LIPA (lipase A, lysosomal acid type)
- LIPC (lipase C, hepatic type)
- LIPE (lipase E, hormone sensitive type)
- LIPF (lipase F, gastric type)
- LIPG (lipase G, endothelial type)
- LPL (lipoprotein lipase)
- MGLL (monoglyceride lipase)
- MOGAT1 (monoacylglycerol O-acyltransferase 1)
- MOGAT2 (monoacylglycerol O-acyltransferase 2)
- MOGAT3 (monoacylglycerol O-acyltransferase 3)
- MTTP (microsomal triglyceride transfer protein)
- P4HB (prolyl 4-hydroxylase subunit beta)
- PLB1 (phospholipase B1)
- PNLIP (pancreatic lipase)
- PNLIPRP1 (pancreatic lipase related protein 1)
- PNLIPRP2 (pancreatic lipase related protein 2 (gene/pseudogene))
- PNPLA3 (patatin like domain 3, 1-acylglycerol-3-phosphate O-acyltransferase)
- PNPLA4 (patatin like domain 4, phospholipase and triacylglycerol lipase)
- SLC27A1 (solute carrier family 27 member 1)

Gene set: TG(22:5(7Z,10Z,13Z,16Z,19Z)/24:1(15Z)/o-18:0)
Link: http://www.hmdb.ca/metabolites/HMDB55848
